Organism: Homo sapiens
Source: Harmonizome dataset WikiPathways Pathways 2014
Set type: pathway

Genes (109):
- AGT (angiotensinogen)
- AKT1 (AKT serine/threonine kinase 1)
- AKT2 (AKT serine/threonine kinase 2)
- CALM1 (calmodulin 1)
- CALM2 (calmodulin 2)
- CALM3 (calmodulin 3)
- CAMK2D (calcium/calmodulin dependent protein kinase II delta)
- CDK7 (cyclin dependent kinase 7)
- CDK9 (cyclin dependent kinase 9)
- CHUK (component of inhibitor of nuclear factor kappa B kinase complex)
- CISH (cytokine inducible SH2 containing protein)
- CTF1 (cardiotrophin 1)
- CTNNB1 (catenin beta 1)
- DVL1 (dishevelled segment polarity protein 1)
- EDN1 (endothelin 1)
- EGF (epidermal growth factor)
- EIF2B5 (eukaryotic translation initiation factor 2B subunit epsilon)
- FGF2 (fibroblast growth factor 2)
- FGFR2 (fibroblast growth factor receptor 2)
- FZD1 (frizzled class receptor 1)
- FZD2 (frizzled class receptor 2)
- GATA4 (GATA binding protein 4)
- GSK3B (glycogen synthase kinase 3 beta)
- HDAC4 (histone deacetylase 4)
- HDAC5 (histone deacetylase 5)
- HDAC7 (histone deacetylase 7)
- HDAC9 (histone deacetylase 9)
- IGF1 (insulin like growth factor 1)
- IGF1R (insulin like growth factor 1 receptor)
- IKBKB (inhibitor of nuclear factor kappa B kinase subunit beta)
- IKBKE (inhibitor of nuclear factor kappa B kinase subunit epsilon)
- IKBKG (inhibitor of nuclear factor kappa B kinase regulatory subunit gamma)
- IL6ST (interleukin 6 cytokine family signal transducer)
- LIF (LIF interleukin 6 family cytokine)
- LOC100996792 (dual specificity mitogen-activated protein kinase kinase 3 pseudogene)
- LRP5 (LDL receptor related protein 5)
- LRP6 (LDL receptor related protein 6)
- MAP2K1 (mitogen-activated protein kinase kinase 1)
- MAP2K2 (mitogen-activated protein kinase kinase 2)
- MAP2K3 (mitogen-activated protein kinase kinase 3)
- MAP2K4 (mitogen-activated protein kinase kinase 4)
- MAP2K5 (mitogen-activated protein kinase kinase 5)
- MAP2K6 (mitogen-activated protein kinase kinase 6)
- MAP2K7 (mitogen-activated protein kinase kinase 7)
- MAPK1 (mitogen-activated protein kinase 1)
- MAPK14 (mitogen-activated protein kinase 14)
- MAPK3 (mitogen-activated protein kinase 3)
- MAPK4 (mitogen-activated protein kinase 4)
- MAPK7 (mitogen-activated protein kinase 7)
- MAPK8 (mitogen-activated protein kinase 8)
- MIR103A1 (microRNA 103a-1)
- MIR103A2 (microRNA 103a-2)
- MIR103B1 (microRNA 103b-1)
- MIR103B2 (microRNA 103b-2)
- MIR125B1 (microRNA 125b-1)
- MIR125B2 (microRNA 125b-2)
- MIR130B (microRNA 130b)
- MIR133A1 (microRNA 133a-1)
- MIR133A2 (microRNA 133a-2)
- MIR133B (microRNA 133b)
- MIR140 (microRNA 140)
- MIR15B (microRNA 15b)
- MIR185 (microRNA 185)
- MIR195 (microRNA 195)
- MIR199A1 (microRNA 199a-1)
- MIR199A2 (microRNA 199a-2)
- MIR208A (microRNA 208a)
- MIR21 (microRNA 21)
- MIR214 (microRNA 214)
- MIR23A (microRNA 23a)
- MIR27B (microRNA 27b)
- MIR30E (microRNA 30e)
- MIR3120 (microRNA 3120)
- MIRLET7B (microRNA let-7b)
- MTOR (mechanistic target of rapamycin kinase)
- MYEF2 (myelin expression factor 2)
- MYLK (myosin light chain kinase)
- MYLK3 (myosin light chain kinase 3)
- NFATC4 (nuclear factor of activated T cells 4)
- NFKB1 (nuclear factor kappa B subunit 1)
- NPPA (natriuretic peptide A)
- NPPB (natriuretic peptide B)
- NRG1 (neuregulin 1)
- PDPK1 (3-phosphoinositide dependent protein kinase 1)
- PIK3CA (phosphatidylinositol-4,5-bisphosphate 3-kinase catalytic subunit alpha)
- PIK3CB (phosphatidylinositol-4,5-bisphosphate 3-kinase catalytic subunit beta)
- PIK3CD (phosphatidylinositol-4,5-bisphosphate 3-kinase catalytic subunit delta)
- PIK3CG (phosphatidylinositol-4,5-bisphosphate 3-kinase catalytic subunit gamma)
- PIK3R1 (phosphoinositide-3-kinase regulatory subunit 1)
- PIK3R2 (phosphoinositide-3-kinase regulatory subunit 2)
- PIK3R3 (phosphoinositide-3-kinase regulatory subunit 3)
- PLA2G2A (phospholipase A2 group IIA)
- PLCB2 (phospholipase C beta 2)
- PPP3CA (protein phosphatase 3 catalytic subunit alpha)
- PPP3CB (protein phosphatase 3 catalytic subunit beta)
- PRKCB (protein kinase C beta)
- PRKG1 (protein kinase cGMP-dependent 1)
- RAC1 (Rac family small GTPase 1)
- RAF1 (Raf-1 proto-oncogene, serine/threonine kinase)
- RCAN1 (regulator of calcineurin 1)
- RHOA (ras homolog family member A)
- ROCK1 (Rho associated coiled-coil containing protein kinase 1)
- ROCK2 (Rho associated coiled-coil containing protein kinase 2)
- STAT3 (signal transducer and activator of transcription 3)
- TAB1 (TGF-beta activated kinase 1 (MAP3K7) binding protein 1)
- TGFB1 (transforming growth factor beta 1)
- TNF (tumor necrosis factor)
- WNT3A (Wnt family member 3A)
- WNT5A (Wnt family member 5A)

Set: MicroRNAs in cardiomyocyte hypertrophy(Homo sapiens)
Link: http://www.wikipathways.org/instance/WP1544_r84696
